# TP53 (tumor protein p53) (part 10 of 11)

Organism: Homo sapiens
Source: GTRD 20.06
Method: at least one ChIP-seq meta-cluster of the factor in the promoter, -1000 to +100 bp from the transcription start site

Bound genes, continued:
CSGALNACT2-DT, MRPL51, COA5, RER1, DTWD2, PSMB8, ENSG00000125695, ENSG00000260156, ZNF766, AF287957.1, TRIP6, AC009558.1, CLTCL1, LINC01505, OTOG, RTBDN-AS1, DOCK8, ADAMTS4, ENSG00000266844, CTF1, PERM1, CCDC50, ENSG00000225969, HJURP, TMEM33,
UST, ZNF593, ENSG00000259799, MIR4654, YPEL3-DT, CFAP251, TMEM198B, ENSG00000224436, ZNF93, ENSG00000264575, AOC1, SERAC1, LINC02410, DCAF11, SESN3, ENSG00000236646, ERLN, SYNE2, EDRF1-DT, DBN1, AC233702.7, HAPLN2, RFNG, LINC02439, MARCHF11-AS1,
SORL1, DCHS2, H2BC5, IMPDH1, MTRF1, ENSG00000251535, ENSG00000259137, ARAP3, AL357033.1, AL355472.2, CAPRIN2, ZBTB7B, BCLAF1, AC068594.1, ENSG00000158169, EEF1B2P3, NFIC, SLC12A9, AMDHD2, ENSG00000276362, RELB, KLHDC8B, PRKCH, ECHDC3, ENSG00000276057,
COMP, RNU6-690P, AC008871.1, TOP3A, AL513165.1, ENSG00000269776, STBD1, MALSU1, SIN3A, F11, TAF13, ENSG00000273084, UBE4B, NIPAL1, AL592148.3, GLTPD2, ENSG00000218048, TAS2R60, ENSG00000279613, C17orf113, RRAS, LOC105373496, ENSG00000279183, TMEM86B, TRBV9,
DUS1L, GALNT18-AS1, YTHDF3, NPC2, AP001476.1, ZNF101, IRX5, AC131235.3, CRIPT, ENSG00000272502, CENPH, CEP162, TIMM17B, LINC02212, UNK, IPO13, C1orf87, ENSG00000249673, ATOH1, BRF1, ENSG00000272250, RNU6ATAC34P, UGCG, REEP6, MGP,
POLR2J2, NXT2, SYNJ2BP, ENSG00000280167, CAMK1, MIR194-1, BANF1, PHB1, NCOA4, PDK1, AC000068.2, AK1, HLA-K, AC087276.2, ALPP, APLNR, L1CAM, ZNF189, PNPLA6, OR52E5, PRKAB1-AS1, GALNT8, MIR4698, AC136424.2, LOC105377329,
AL049541.2, ST8SIA4, LINC00452, ZCWPW1, DPPA2, ENSG00000203307, KRABD5, RPL23AP21, ST13P15, AC104472.1, EHHADH, ENSG00000228847, ENSG00000247381, ENSG00000279834, AC010082.1, AP000944.1, ERCC6L2-AS1, HMGN1P13, VANGL1, ITGA3, ITPRIP, RBM18, EIF2D, SLC38A2, AC093484.2,
ALDH1L2, QRSL1, AC025437.4, AC024940.6, LINC03146, TMEM50A, UFD1-AS1, LOC127814295, RN7SKP196, ENSG00000268643, ANKRD42-DT, SMC4, ZBTB2, LINC00941, LOC124903416, NUCKS1, GOLGB1, SNORD22, LOC124900473, SATB2, AC112907.1, ENSG00000224411, NDUFC1, SUN5, RNU6-508P,
ENSG00000279904, HNRNPA2B1, PRSS23, ENSG00000277782, TM7SF3, ENTPD1, CAPN5, SPO11, RYK, TFF3, SNHG31, ENSG00000258944, APBA1, VSIG10, GAPDHP26, ODF1, OSBPL9, ENSG00000232624, PIP4P2, RHOV, SNORD114-20, AL359636.1, CEP44, GALNS, SULT1A1,
FLVCR2, BICD1, ENSG00000230953, GPR15LG, TARS3, THADA, HSPG2, CTC1, CSRP2, ENSG00000243116, TMEM64, AC244250.1, KMO, LINC01750, AC016590.2, ENSG00000235319, ENSG00000237901, MTND6P32, FAM185A, ENSG00000254842, AC002128.1, TMCC3, RTN1, E2F8, TNS4,
TRAV5, HOXB4, RNPEP, ENSG00000239985, KCNN1, TULP3, TUBB8, EPCIP-AS1, KLHDC2, TYK2, OXSR1, DCAF13, KLRD1, AC005342.2, KDM4B, MIER1, RPL13AP5, ENSG00000217801, AP2B1, PYGL, C1QA, ABRAXAS2, KRT39, NDEL1, SLC2A11,
ENSG00000235297, NIFKP3, AL645941.1, AL138899.1, GRIN3B, ENSG00000243027, TMOD3, EXOC5, ENSG00000253605, LNCATV, USP36, EML3, TBX10, NGDN, ENSG00000233491, ENSG00000197744, BMERB1, CCDC70, RRM1, ZDHHC2, PCDHGA8, VSIR, USP28, KCNE3, TM9SF4,
GTF2I, ENSG00000225176, RNU6-951P, STEAP3, MCL1, AVL9, GGT6, URB2, ENSG00000204434, IL2RA, ENSG00000267191, RPL39, FGD3, VWA2, EPHA7, IVL, UNC45A, IL18BP, LOC124904917, LENG9, RAD50, CXCL16, MT-CO1, ENSG00000250599, CDH22,
NDUFB1, ENSG00000266943, CHTF8, TRAV16, CHSY3, C9orf40, LOC101926907, CST1, SPTLC2, CEP126, RN7SKP192, ENSG00000225521, HK3, ZFP3-DT, CDK11A, CORO7, ENSG00000249846, AC103591.3, LOC101927495, FP565171.1, FAM111B, BMS1, RPS17P1, ENSG00000231102, ZNF500,
LRRN2, STK10, RRAD, ENSG00000231923, ENSG00000271697, ENSG00000242387, U62631.1, ENSG00000224167, ENSG00000255749, ENSG00000249069, ID3, ENSG00000280400, MIR299, AC015819.2, NEURL3, VPS26A, PSMA1, DCAF7, LOC124902453, ENSG00000249514, SSBP1, EGFLAM, AC024361.3, CYP3A4, AL135905.1,
MIR638, ENSG00000231942, GLP1R, PLSCR3, ENSG00000256943, MSMB, ATP5MGP7, ENSG00000228780, LOC107984948, SACK1B, MAFA, AIRIM, ENSG00000243686, GNPDA1, AC104187.1, ENSG00000279152, LPXN, CHCHD5, SELENOI, RAB4A-AS1, INHBB, LINC02537, MIR6763, ENSG00000228459, ENSG00000232807,
SNORD14A, SUPT3H, MRGPRD, MRPL3, LINC01619, KIF14, SPATA18, SF3A1, SLC35F5, ENSG00000223946, LINC00051, ENSG00000271430, Z83839.2, LOC124907725, MIR34B, PDE4DIP, ZBTB9, NFKB1, ENSG00000279748, RNF215, RASSF10, ENSG00000278665, RGS5, GPR152, AXDND1,
FTCDNL1, RIMKLB, PNPLA3, SNX27, HMGN4, LOC107986337, SNAPC2, ZFHX3, TTLL11, ENSG00000233396, RASAL2, ENSG00000228737, AL359711.2, VSIG1, TERF1, AL121928.1, ZFP69B, ENSG00000215846, HCG22, HNRNPD, ZNF396, B3GALT9, LPAR6, AC004817.3, CD2BP2,
ALOX15, TTC27, RHBDL1, LINC00326, CMTM3, ENSG00000254010, CBX3, AP001043.1, CHMP4A, ENSG00000283147, MX2, ENSG00000279329, SEL1L, HDAC4, NTRK3, MAPK14, RAP1GAP, KBTBD3, TAPBPL, ENSG00000277694, DRC12, METTL26, DCAF8-DT, CUL5, SYT5,
ATF7, ANKRD16, MIR548X, LAG3, APBB1IP, LINC00926, ADPRHL1, ENSG00000256591, TIMM8B, SMARCA5, MCRS1, AHNAK, ENSG00000265125, AC005837.4, FHP1, ATRN, SMCHD1, LINC01969, RNU11, LOC102723690, ENSG00000272869, HNRNPL, RPL17P50, EDDM13, ENSG00000177738,
ENSG00000196826, AC254633.1, CABCOCO1, BUD31, SLC39A6, SHFL, DYNC1I1, RASGRF2, ENSG00000234393, RNU6-930P, SERPING1, MUC12, STK11, MTCO1P31, MIR5787, ENSG00000261303, DDX42, LOC107986837, CCDC14, ENSG00000274397, NASP, APOA4, RNU6-1208P, SYN2, GSTK1,
ENSG00000249068, MIR202HG, ZBED8L, XKR9, CLGN, AC022784.3, ENSG00000248716, FFAR2, DNAJA4, PIEZO1-AS1, AKR1C3, RNU6-745P, RPL30, ENSG00000256077, C2, NBDY, HEYL, RIPOR3, SKA3, AC008632.1, ENSG00000234811, KRT76, LINC01816, RAB38, BFSP1,
POLR3G, KLHL27, ZCCHC7, AC006055.1, LRTM2, AC133550.3, RPS19P1, MAP2K5, CPSF1, AL161785.2, SFRP2, LINC01523, LOC124903037, OR13J1, ENSG00000271543, CSNK2A2, GPRC5A, SEMA5A, ZNF385B, RPL10P17, STKLD1, ENSG00000235072, POU2F3-AS1, LMNTD1, EZR,
USP8, FOXA2, NDNF, GFRA2, AC017104.3, KPNA7, DNAAF3, AC024651.2, LINC03125, AC100821.2, GON7, CZIB-DT, AC015853.2, ENSG00000215177, LEMD1, MMP15, NAA35, ALDH9A1, PSENEN, ZNF566, SNORA26, OR5A2, UBR1, MCTP1, LINC02029,
CENPU, DYNLRB1, CUL4B, SLC38A10, GMDS-DT, MARCHF10, VMA21, KLF10, ALG1L2, PFDN1, RALBP1, NRG2, CBLL1, KMT2E, ENSG00000282870, ECEL1P2, LOC124900328, ENSG00000232173, COMMD5P1, LRP5, C6orf15, CELF5, OBSL1, ENSG00000267264, MIATNB,
RCN2, AC008507.2, PABPC1L, MIR3650, ZBTB6, ENSG00000279336, ENSG00000268750, ENSG00000283669, ENSG00000273433, SEC61B, PSIP1, SFXN2, ENSG00000275294, DYNC2H1, MTCYBP10, ENSG00000182921, CLUH, UNC13B, NEXN-AS1, TMEM270, CDYL2, TOR1A, TSN, NSL1, ENSG00000235994,
SNAI2, ENSG00000262352, LINC01611, AL451064.1, ENSG00000279827, ENSG00000272273, DKK4, ENSG00000224187, NDUFAF5, AC103987.2, MUC15, RPL23AP62, SYTL2, ASH1L, IMMT, TRAJ23, GRK4, LRRC51, AC010223.1, CYYR1-AS1, ENSG00000260735, ATP7A, NIFK-AS1, MT-TN, CAB39L,
CCDC148, GLT8D2, ENSG00000249774, ENSG00000267618, AL445471.2, ABCA3, AC068790.9, USP37, WDR53, MIR1538, TF, CENATAC, SPOCD1, PSMD7-DT, RRP7A, ENSG00000270301, EIF1P4, XRCC5, PCBP1-AS1, HPCAL4, RNU6-408P, MBD3, ENSG00000279297, PCNP, LOC124901409,
MCC, TTC1, SMG7-AS1, RBAK, BRF2, DLX2, KCNAB1, HHIPL2, CPLX1, HMCES, RBM15, PHF5A, SHC3, ENSG00000234228, RPS25, RN7SL303P, AC022784.2, LOC124903574, ENSG00000270344, MEGF9, AL645939.4, RIC3, NUDT1, CASC18, AMBP,
IFFO1, TAX1BP3, CYP2B6, HSPA2, PELATON, MKNK2P1, SYT9-AS1, CLDN3, OLFM1, ENSG00000131982, RAB12, NTS, PNPT1, SPON2, ENSG00000228519, NPAS4, FAM117B, DYNLL2-DT, ENSG00000278891, HEATR5A-DT, AL157938.2, FAR2P3, RNU6-1061P, TMEM51, HHATL,
WARS2-AS1, COX11, LINC00113, AC104393.1, AC073655.2, ADD1, PIGBOS1, ANKRD27, ADAM20P3, ENSG00000280414, TMEM232, C6orf141, ZNF746, ENSG00000259577, AL928654.2, RPL31P24, SETX, ECT2L, ENSG00000251715, NALF2, IGLV2-33, AC105206.1, IQANK1, SLC25A40, FOXF1,
LOC101929106, F2, EMILIN2, ENSG00000205622, ENSG00000258983, ENSG00000250600, ENSG00000254086, B3GAT3, LAMB2, AP000892.1, PRSS57, IDO1, AC005482.1, GALNT5, PPM1H, CFAP141, ENSG00000231827, AC027277.1, CENPBD1P, ANKRD17-DT, RNU7-25P, STOML2, LOC100421985, FASTKD3, AC012485.1,
NDUFV1, LIPT2-AS1, C10orf88B, C19orf25, AL121890.5, NT5E, TP53I3, ENSG00000203414, MANEALP1, MOCS1, HNRNPH1, VPS33A, ENSG00000261759, OCSTAMP, PKMYT1, ENSG00000258777, MRPS34, PTPN12, RNU4-1, TIMM10, ENHO, ENSG00000249664, ERVFRD-1, MIR7854, SHF,
MIR3973, DTNBP1, AL391095.3, AL139287.1, SERPINC1, AC130650.1, MRPL57, MAGOH, HSP90AA1, MAD2L2, CACNA1H, MTURN, THRSP, MIR370, LINC00303, TFEB, WDR5B-DT, HOXC5, FAM138B, TRIR, ENSG00000223825, HERC2P2, RNU6-1240P, AL160408.5, AC034187.1,
LOC105377797, NUCB2, RAD9B, AL117332.1, ENSG00000250576, ENSG00000236751, ACADVL, MAP7D1, SNORD70, LMBRD2, NIF3L1, ENSG00000214199, MIR6833, MINAR1, NAB1, RDH13, LINGO1-AS2, ENSG00000257415, SUOX, RPS4XP21, SLAMF7, ENSG00000283189, HMGB3, ENSG00000271500, SFTPD,
ENSG00000279341, COXFA4L3, ENSG00000214289, UBAC2-AS1, SKIC3, RPL12P6, EPN2-AS1, SNORD57, HOXC-AS1, WRN, ENSG00000273674, SCRT2, ENSG00000228043, DMPK, AC095057.2, KLHL6, SCOC, ENSG00000259405, SRP19, FAM194C, HSD17B6, LYSMD3, METTL27, KLK5, AL034376.2,
MKRN2OS, CDC123, LOC100287148, ENSG00000279491, SLC25A46, H1-3, AC051619.8, ZC3HAV1, CLCN6, CCNE1, DIO3, ZDHHC23, CSTF3-DT, CNIH3, MED1, RASD1, AP1S1, MNT, GPALPP1, RPSAP52, RNU6-788P, ENSG00000262008, PWWP2A, VAV3, AC022146.2,
AC008736.2, REC8, LGALS8-AS1, FRMD3-AS1, CCT8, ADSS2, LTA, SLC10A3, AP000553.3, LMO3, WWOX, BLTP3A, AL359710.1, BCO2, F13A1, STRN3, AP005899.1, IRAG1-AS1, AL450344.1, HNMT, MIR4638, AC130456.5, TBC1D13, AL158211.4, NDUFA8P1,
SERINC4, AMPD3, SLA2, ZNF789, ENSG00000232089, ENSG00000254552, MT-TT, ARHGDIG, AC009163.4, FYB1, MIR203B, PAFAH1B2, LOC124900536, TMCO2, HOXC-AS2, TCAM1P, ENSG00000237307, ENSG00000254348, ARG2, ENSG00000266989, PDE2A-AS1, ENSG00000196951, HYOU1, MGA, ENSG00000279935,
FBXO7, TMX3, HIVEP1, BDNF, ZNF433-AS1, TMED8, RPS27L, ENSG00000228108, ENSG00000237396, AL049874.3, PHLDB2, CLEC2D, MS4A10, SERPINE1, RPL34P29, LYST, AC026691.1, ENSG00000283618, ENSG00000243538, GMEB1, PRCC, AC116366.1, ENSG00000281760, PRR9, SHANK2,
LINC01483, ENSG00000269680, DNAI1, DPPA4, RBM45, RUFY4, ZNF433, NEFHP1, MIR7111, ENSG00000281955, TCEANC, MIF, LNX1-AS2, PRXL2A, GALK2, THBS3, ENSG00000178636, ENSG00000263013, MOSPD3, ASAH1, ENSG00000236240, RSU1P3, FAM168A, AC007686.2, TTYH2,
C3orf52, AC009097.4, COL12A1, MAPK10, CPNE1, CDCP1, ARHGEF2-AS1, GEM, ENSG00000237786, MICU1, ENSG00000263809, TJP2, ENSG00000216723, IGLV4-3, IGLJ7, ENSG00000186184, CFAP65, ENSG00000227790, HMGCLL1, ADGRD2, CAPS, ECEL1, IGKV1-8, ENSG00000237892, ENSG00000224666,
RNU6ATAC32P, ZBTB33, HPCAL1, ENSG00000257820, ENSG00000225755, NALT1, SF3B1, H3C11, MRPS15, ENSG00000260338, ENSG00000253172, SULT1C2, PRKAB2, CYP27A1, AC005005.3, MVK, AQP11, ARSK, MIR6726, TGIF1, IGF1, LINC03057, TIMELESS, FAR2, NDRG1,
CARMIL3, C8orf34, MAP7D3, ENSG00000224032, RN7SKP299, XRCC2, PASD1, MIR4259, SEZ6L, SNORD25, CLK2, KCNIP1, MFSD12, AC006449.6, TCF12, CEL, FAM13C, ORC4, MIR7702, AC010163.1, SFT2D1, TMCC2, ENSG00000273047, POPDC1, JMJD1C,
PPP1R7, ENSG00000270532, GMNC, PEBP4-AS1, FLG-AS1, ENSG00000253465, MEP1A, ENSG00000267002, AC079949.1, MIR6889, CAMTA1, ENSG00000280173, NPDC1, AC004160.1, APIP, RAB17, ENSG00000254240, LOC124900436, MROH2B, AC099681.2, CFAP298-TCP10L, ARNT2-DT, ENSG00000180071, ENSG00000277447, PLCL1,
TSHB, SLC25A12, JAK3, MDH1B, AL603839.1, ENSG00000259375, TAS1R2, BMP6, CARNMT1, AL049775.2, CGN, ENSG00000255364, LOC124900362, SNORA3A, RNU6-881P, TAS2R2, LY6S-AS1, ENSG00000227110, RN7SL813P, AMD1, LOC101927018, ENSG00000229143, MYBPC2, AP001208.1, NDUFS7,
MANEA-DT, ADAD2-AS1, MTG2, GARIN2, AC078850.2, YIPF5, C1orf220, CYP4A44P, AC011352.1, CTDSP1, ARHGEF26-AS1, IGLV3-17, MT-TA, NRSN2, ENSG00000225165, NR4A3, ENSG00000259251, LETM2, ENSG00000173366, ENSG00000238082, ENSG00000253173, AKAP6, GIMAP6, ZBTB38, OAZ1,
ENSG00000279555, MDM4, SNORD13, AC027031.1, CLXN, BICDL2, GRIN2B, MAP3K7CL, AC006159.1, SMS, ENSG00000227799, ENSG00000259132, TRAV2, ENSG00000267048, MRPS12, ENSG00000280916, PPP6R2, MAP2K3, ENSG00000224467, RGL4, ZSCAN25, ZNF483, ENSG00000278382, ENSG00000261711, ENSG00000256420,
CTDSP2, KRTAP10-4, ENSG00000236848, SACK1A-AS1, DDX19A, POLR2F-AS1, ENSG00000280329, LYG2, AC015522.1, LINC00856, RNU6-1106P, MIA, ENSG00000243243, SFN, GTPBP2, AC016751.2, MIR518D, AC020891.2, ENSG00000253817, GATAD2A, PSMD11, ELOBP3, TCF7, DGKZ, MOG,
SPAG8, RNA5SP431, TGFB1, RNU6-287P, DSCR9, CENPB, ZDHHC22, ARHGAP24, RIOX1, GCAT, CIAO2A, ENSG00000224786, AL365361.1, GCSHP2, CPAMD8, AGPS, PTGFRN, JHY, AC015726.2, TTC13, STAR, RPL11P5, STK25, PHLDB3, AL135746.1,
CMTR2, SNORD118, VDAC2, AL020997.2, AP001442.1, ASPM, ZPLD1, HEXIM2-AS2, SNTG1, TMEM181, ENSG00000231712, COBLL1, HCLS1, LOC100420930, TICRR, ALDH7A1, GPR158, MRPS30-DT, CFD, AC006441.4, AC103808.3, CYP4A11, ENSG00000213763, EIF4A2, SUGT1,
MIR17HG, CFAP157, CHST7, PTPN20, CRABP2, PALM, FSTL4, ENSG00000230258, CIDEC, ZC3H3, RAB36, BCKDHA, PPOX, LOC105370349, NAALADL1, SDHAP4, ZNF568, PER2, ENSG00000280320, CRELD2, RPAIN, AC025280.1, LMNA, EIF1AXP2, AL049569.1,
DIP2C, ENSG00000229276, CDKN2C, ENSG00000213999, SGTA, AC116025.2, DPH5-DT, AL162400.1, ENSG00000244879, VCF2, CRACD, AAAS, AC008878.4, DIO1, AC008115.1, GNB2, PPL, AL139424.1, TCTN3, ITGA9-AS1, DCST2, POLN, AC135050.4, PTPN18, ZNF600,
PRRT3, SCPPPQ1, AL136090.1, AC005703.2, TMEM177, HCN3, IGLV9-49, CCDC28A, SLC16A12-AS1, BIN2, GATD1-DT, ENSG00000258186, PEX11B, AL355001.2, EVPL, MROH9, ZC2HC1C, METTL3, SLC35D4, RNU5A-6P, AL133467.4, SCHIP1, NRTN, AC077690.1, CSTB,
CX3CR1, WDR37, SH3BP1, MIR4499, PCBP1, ENSG00000241547, ENSG00000235083, DESI2, NOX1, STAG3, PPFIA2-AS1, AC073508.3, KIAA0825, CTNNBL1, HAVCR1P2, SNRPBP1, CDH5, RGS10, ENSG00000267046, AC005332.3, AJM1, ENSG00000238221, ENSG00000245694, CBX3P10, ENSG00000283338,
CCDC184, AP000692.2, ENSG00000259238, TUT1, ENSG00000228044, VTN, AC004801.3, AC069287.2, HCRTR1, NFX1, SREBF2, UGT2B11, EEF1A1P4, RTL10, EHBP1, NAPSA, LINC00161, EVA1C, SPESP1, PHYHD1, HEXB, NDRG4, PRPF19, MIR7843, MYH16,
PIK3CD-AS1, VPS36, PKD1P3, PLEKHH2, USF1P1, NEDD8-MDP1, TRAPPC14, TOP2A, ZBED3, MT-ND3, LOC105376892, CYP4V2, GLB1L3, DMXL2, FBXO41, EDA2R, DBNL, IVD, SEMA3C, SZT2, CTNNA2, LGR5, NKAIN1, CRYBG2, DENND1C,
MIR141, RCAN3, HECW2-AS1, C1QBP, FRMD4A, SEC24A, RNA5SP294, GGA2, OR10J6P, SLC38A4-AS1, CYLD, WASF2, ENSG00000276680, ENSG00000253178, HMGN1P14, NBPF19, RBFA, ACOT1, AC012170.3, IRF5, NPEPPS, ENSG00000278966, HTT, SLC4A2, NTAN1,
DCLRE1B, BAG6, RNU6-1149P, RMC1, JMJD4, FZD4, ENSG00000261553, ENSG00000248751, ENSG00000279485, DBF4B, ENSG00000223478, ENSG00000223473, DIP2A-IT1, KIAA0586, SF3A2, AC008759.3, SLC2A3, RFT1, ENSG00000229023, ASB1, RAD21L1, SCN8A, LINC01775, CDK17, RAB9A,
MIR7153, AC007993.2, AC138932.2, MINDY2-DT, AC060766.4, ENSG00000223803, ENSG00000261886, RN7SL192P, ENSG00000270549, ENSG00000196242, RNA5SP119, SNORD114-11, IGFBP7-AS1, AKR1C1, VPS4A, TMEM30A-DT, ENSG00000273341, TSPAN19, LYRM1, LINC01285, FGG, ARL10, TMEM51-AS1, ZNF709, AC055811.1,
NEUROG2-AS1, PDGFD, MPRIP, PTPN3, ENSG00000257611, RNU7-84P, CHD8, TRAF2, RIOX2, ENSG00000231294, ENSG00000268744, ENSG00000244310, CERKL, ZNF253, ZNF552, RPL30P3, TACSTD2, KBTBD4, PCBP3, USP49, AC005606.2, PTGR1, ELP3, AC084864.1, TRADD,
CXCL13, AC006064.1, ENSG00000255443, ENSG00000254270, ENSG00000245059, LOC124900886, ENSG00000274503, RHBDF1, INMT, SNORA71E, RNU2-19P, EIF3G, KCNAB3, ODC1, YWHAQP7, TRAJ13, RASA1, ENSG00000250622, IGLV2-23, RNF14P3, TCEANC2, MIR301A, RNU6-1, OAS1, AC005008.2,
RIC8A, ENSG00000242255, TRIM63, LINC01126, ZBED1, NKX2-1, HLA-DPB1, SPCS1, CD52, NBN, ZFAS1, ENSG00000277206, MRPS9-AS2, SRSF2, ENSG00000258467, ENSG00000235494, TTC14, VKORC1, EBAG9, ENSG00000267173, MIR1225, ENSG00000270591, ENSG00000276530, ENSG00000213839, WRAP73,
ENSG00000233108, TACR1-AS1, MIR3180-4, DCTN5, LINC02251, UBE2D1, ENSG00000223635, RAMAC, WDR75, CXCL6, MIR520B, LRFN5, LINC00868, MAPK3, CT70, GBP1P1, AC023813.1, MIR4435-2HG, ZC3H13, WBP2NL, APC, TACO1, CXCL10, AC010761.6, PADI2,
ENSG00000270299, PDP1, LINC01999, ZFYVE9, PARP4P2, LINC02352, POLR1E, CEP164, AC012073.1, KHDRBS3, LOC105374780, LOC100419859, LOC105370777, AL137246.1, CCR3, AL137779.1, ENSG00000267166, AC093689.1, DPY19L4P2, SLC67A1, CTSZ, AC128687.2, SEPTIN7P7, FKTN, SORD2P,
ENSG00000213612, ENSG00000254853, ENSG00000111671, RNU2-28P, HOXA10-AS, ENSG00000279689, DYM, TSTD3, ZNF830, TIGIT, ENSG00000237612, MTF2, ENSG00000267773, RPL7P43, RNU6-534P, PTH1R, ENSG00000241607, AP3S2, IPMK, BTF3, PCGF5, MBIP, BCL3, FLVCR2-AS1, PDHB,
ZNF75D, AC138123.1, SLC25A22, NHEG1, TNFSF9, FBXO30, ENSG00000249378, TRBJ1-3, USP46-DT, UFD1, ENSG00000204055, IGDCC3, RNF220, RNU6-939P, CHRNA7, TIPE1, SH3RF2, MAOA, CCDC148-AS1, ENSG00000125385, PDSS2, ENSG00000238123, PPP1R14C, ENSG00000259775, PDZRN3,
PYY2, ATXN10, NXPH1, WDR55, STXBP6, CNIH3-AS2, TTLL1, PEX10, BLACE, LINC02577, TAPT1, AIFM3, GNRHR2, PICALM, MNAT1, AC009127.1, NRARP, DYNLT1, RN7SL280P, GART, CD55, LINC03053, DEPDC1B, AC063962.1, ENSG00000236957,
ENSG00000270008, SNX21, ENSG00000231706, LOC107984010, GFI1, XRCC6, RNU6-793P, TSHZ3, RHOQ, AL645941.3, EIF6, RPL21P87, ENKD1, AC132872.2, DPY19L2P1, SCNN1G, ATP5PF, ENSG00000233918, REG4, FLYWCH2, OR2B3, PEG10, ENSG00000248727, ENSG00000244619, ZNF829,
RNU6-619P, TNFSF12, RNU6ATAC40P, RNU6-642P, APEX2, RASSF7, AP002433.1, AC008434.1, ENSG00000282668, ENSG00000064489, AC073133.1, ENSG00000279887, OTOP2, ENSG00000233124, PCNX4, POU2AF1, GPR146, AC004148.1, IL6-AS1, NDUFAF3, MRGPRX10P, ARHGEF28, EIF5B, ENSG00000272525, SAYSD1,
LINC02015, RSF1, RNU6-1271P, LOC100131939, IGLV1-40, RNF187, PHF24, ENSG00000235366, TINAGL1, OLIG1, TMEM222, KLC4, AC012363.1, ENSG00000225112, BAZ1B, FSTL5, HRK, TKT, AC004542.1, ENSG00000253582, RAPH1, LINC01278, MIR1255B1, SNHG29, AC023403.1,
AC093843.1, MYOM1, GGH, PSMB6, ENSG00000176812, ZNF230-DT, PRKAR1B, ENSG00000256148, ENSG00000279073, SRSF10, PDE11A, ENSG00000268364, AL161669.1, UBR4, RPL6P6, GAB3, ZNF768, PAG1, LYPD6, TSPAN11, INSR, AC114803.1, LNCEGFL7OS, NFATC3, RPS20P6,
CHD7, ENSG00000232117, OLA1, TTLL4, SPECC1-DT, AP001107.2, SSH3, KPTN, AC011816.2, AC004597.1, CD34, DEGS2, ENSG00000228036, TLE7, IL17RA, RAET1E-AS1, FBXO47, LINC00682, ANTXR2, SMIM10L2A, PARGP1, ENSG00000263082, LTN1, VCL, ENSG00000213080,
PLSCR4, ENSG00000214534, TMEM219, LCE1E, TADA3, LINC02135, RXFP1, H2BP3, MIR1302-3, REEP1, ALDH6A1, LOC124900246, LOC101927727, BBC3, PKD1L1, SHISA9, NSA2, SDK1-AS1, ZNF35, NAA15, ENSG00000264488, EML5, P4HTM, CUL1, UBXN4,
EWSR1, RPL17P33, RPS3AP25, CR2, HCG9, KRTAP19-4, LGI1, ENSG00000256950, ENSG00000247324, STPG3-AS1, LZTR1, ZNF606-AS1, FFAR4, ESCO1, PTGR3, ACKR2, RNU5E-6P, ENSG00000260932, AC032019.1, MIR760, ANXA1, TNRC6C-AS1, TAF12, ENSG00000246627, FAF1,
ADNP2, CDKN1C, CDC42EP2, PTPRVP, LNX1, EXOC4, ZYG11A, MYCBPAP, LINC02850, MIR6801, LINC01913, LINC01972, ZNF430, RNVU1-7, MIR22HG, RNVU1-15, MIR548K, PRKG2, C9orf152, KIAA0232, ADCK2, ENSG00000237460, KCND1, BCKDK, LOC124900557,
ENSG00000279204, UTP14A, LRRC2, ENSG00000237945, IFNA14, RPP38-DT, MPI, PLA2G4E-AS1, CCDC22, ZFAND2A-DT, IFT52, ENSG00000259665, EDF1, NTNG2, RNU6-411P, NFE4, ENSG00000278813, UBAP1L, AC022874.1, RPL36AP27, SNHG18, ENSG00000273432, AL122023.1, KCNMB3, EXOC6,
CBLN2, FLJ38576, RNF144B, CCDC66, ERICH1, ENSG00000258679, AC022144.1, DEGS1, ENSG00000235286, ITGAV, ENSG00000225727, ENSG00000259441, ASB2, LINC01680, JARID2, ENSG00000259717, ATG16L2, AC004637.1, ZNF292, LOC105373418, BTRC, CCDC102A, RNA5SP382, ENSG00000226212, PPM1B,
SEPHS1P6, MIR4276, ECHDC1, AC084018.2, ENSG00000226753, CUX2, SPNS2, ENSG00000235032, AL451140.1, PKD1L2, ENSG00000233299, WDR62, AL356421.2, JAML, RFX1, AC004241.2, AC010336.3, ENSG00000242797, RESF1, RNU6-781P, CLDN12, AC008734.1, HAVCR2, MIR137HG, ENSG00000273997,
KAT5, ENSG00000270975, ENSG00000248692, RN7SL606P, RNF213-AS1, DRC1, AP000282.1, RPLP1P13, SRD5A1, RPL8P4, AC142472.1, PCARE, PLK4, ENSG00000268100, ZBTB5, HMSD, RBAKDN, RNU6-64P, NFKBIZ, ENSG00000230997, MTMR9, CASTOR2, LRP2BP-AS1, MIAT, AL035404.2,
AC006547.3, CHST13, IL17C, ENSG00000206832, SSTR2, NUDT16L1, IGLC7, NDUFA5, ENSG00000278863, RHEX, RN7SL792P, RN7SL420P, AC087280.2, AL355376.1, FGFR1, LINC01470, AC102953.2, EN2-DT, AACS, ID1, ENSG00000283228, SLC66A1, AL136980.1, ENSG00000233937, NKILA,
RELL2, RPP38, BUD13, BPGM, PCBP4, SVIL, HCRTR2, C11orf52, PCK1, AC016168.1, CERS2, MIR23A, C19orf33, AC004943.1, LINC02356, CD53, ACHE, RPA1, PPM1L, ENSG00000258077, LOC100996660, PKP2, ENSG00000236636, APP-DT, CYP1B1,
TRIM3, KYAT1, B3GALT4, RNF26, ANKFY1, ZNF212, ENSG00000273654, PPP3CB, OSMR, SRP14-DT, TMEM120B, ENSG00000242849, ENSG00000178082, JMJD7, DCTN3, ATF6, ENSG00000278999, ZNF415P1, CYB5R3, APOA5, ISG15, SLFN11, TXNRD3, ENSG00000270610, ENSG00000227141,
EIF4H, AL807752.2, ENSG00000236107, LBX2, ADAP1, ADAM12, VPS39, PCSK2, OSBPL6, CFAP20, ENSG00000240271, ACAP2, ENSG00000233713, MIR941-4, UGGT1, ENSG00000280163, CDRT4, ZNF300P1, CELA2B, UICLM, ENSG00000265293, AL035691.1, TIFA, AC104825.1, AC119403.1,
PHKB, AL161668.1, THAP9, PUM1, SLC22A5, AC018521.3, AC104461.1, APH1B, LOC100418723, GPR162, MIR6729, ENSG00000236750, ENSG00000232480, PLAUR, NBPF15, KCNN4, TUBE1, AL133372.2, LOC100422287, CRIP3, PROK1, KCNK2, ENSG00000232559, ALMS1P1, MIR3130-1,
HCFC1-AS1, MIR3198-1, TCF4-AS1, HOXA9, RNA5SP189, RABEP2, PDHX, NXPH4, ITGA7, ENSG00000229511, MFSD1, APPBP2, PIK3R3, HVCN1, DCT, SAA2, PWWP2B, LINC02739, HBE1, AC010525.1, RAB21, ADGRG1, GNA14-AS1, ENSG00000233951, CFAP418-AS1,
AL391834.1, GPHRB, SNORA80B, SNRPN, ENSG00000231933, SLC25A51, GTSE1, TFF1, POLE2, GTF3C6, LINC01909, ADGRG6, SERPINA1, TMUB1, GDAP2, SLC4A11, LTK, TAF1C, FMO6P, DNAJC4, LOC124901990, RBM20, USP5, LRRC37A17P, ENSG00000266960,
LOC105372480, EXD2, RNF130, AL021707.1, IGHVII-43-1, NDUFV1-DT, CISTR, BRINP3-DT, QTGAL, ENSG00000267144, ARVCF, MMP21, MYO1F, AC099524.1, AC018680.1, ENSG00000236008, ROPN1L, TUBAP2, DHRS11, OTOF, EEF1DP1, RN7SL2, LINC01121, TRA2A, FBN1,
PPM1K, SMTN, LINC01535, ENSG00000253262, UQCR11, AC079907.1, SEC61A2, RNU6ATAC33P, ENSG00000233705, SMOX, LRRC59, ENSG00000254131, PSMA2P3, ENSG00000228903, KCNMA1, OASL, MEIS2, ENSG00000257179, MAPT-IT1, NPIPB12, CDA, CCDC39-AS1, LOC124900193, TEX55, CLDND1,
SMIM15, ENSG00000255595, CDADC1, RN7SL769P, ENSG00000258570, MIR570, KRTDAP, ZNF451, LRRC25, RPL32P30, ENSG00000233529, PINK1, ACTR1AP1, DSC3, LECT2, HIF3A, ENSG00000235685, MATK, PNMA8A, AC026803.2, LRRC40, MTARC2, TRBV20-1, ECI2-DT, CKLF-CMTM1,
ATP6V0B, SLC9B1, KRT18P62, TADA2A, LINC01234, TIMCC, SRSF11, ENSG00000235021, FLNC, LOC105377261, PAQR9, CHST14, UCP2, ENSG00000223984, AC020891.1, ENSG00000271216, HNRNPM, EFCAB6, PGD, IGHV3-73, KISS1, C21orf91, MTND4P10, IQSEC3P3, RFX6,
LOC102723670, AC016876.3, CHAC1, ENSG00000267432, SMO, PCNA, SETP6, AL590068.2, NAP1L1, LRP1B, ENSG00000218512, MLKL, C3orf18, TSLIG3C, RNU1-5P, CLVS1, PLIN1, ZKSCAN2, ENSG00000258012, TRAJ24, MYH15, AL158152.2, AP000769.2, IL22RA1, EEF1A1,
RN7SL45P, RN7SL446P, PUM3, BCHE, ENSG00000224713, LOC100420127, AARSD1P1, SELENOF, CDH13, AP001412.1, C5orf24, SETDB1, TTC9-DT, IGFBP6, LINC00174, AC005726.1, LEMD2, EVX1, DYNLL1, PACS2, SIRPB1, ENSG00000283224, ZNF384, RPL28, SAMD14,
LINC01359, AC131274.4, MIR345, AL354811.1, DLGAP5, ENSG00000253798, RAMACL, RPL32, HSPA1B, TMEM97P1, AC127496.5, KDF1, ENSG00000279884, ENSG00000255533, ENSG00000187534, AC012676.3, TAGAP-AS1, H6PD, JSRP1, ENSG00000260795, RNU5E-1, SANBR, ENSG00000146147, CCL3-AS1, CCNYL7,
IMP3, ENSG00000239792, PXK, ENSG00000279605, GZMA, ENSG00000283155, SOCS4, PAQR6, PIP4K2A, MIR4503, EIF4B, SNAP91, GTPBP1, GBX2-AS1, AC008277.1, BUD23, RNA5SP74, UBXN6, LOC101928924, TIPE3, YIPF1, FLG, ENSG00000270798, SNORA71D, ENSG00000224078,
TCOF1, ERBB3, RNA5SP64, SNORA68, ENSG00000279212, PALD1, PARP16, MIR549A, RNU6-628P, CEMIP, RPL7L1P8, TROAP, RPL6P16, ERCC6L2, ENSG00000258104, CACUL1, ENSG00000225840, ANK1, DKK2-AS2, ENSG00000258952, LRRK2, ZNF703, AC026474.1, ESPL1, RADX,
ABCB4, ENSG00000262001, AL606970.1, LOC112267969, LEPR, NOAZFP, PTGIR, ENSG00000275630, ENSG00000254054, ENSG00000258633, GATA6, AC139149.1, ENSG00000276528, DDA1, BPIFC, AP001453.1, SSR4P1, PITPNB, RNA5SP227, FASTKD1, AC008703.1, LRRC27, INGX, CEP250, TTC29,
ATP6V1F, AC002059.1, AL359397.1, MICAL1, ZNF674, ENSG00000261582, RPL17P32, MIR4479, MRFAP1, ENSG00000212380, ENSG00000255442, SAE1, YPEL5P2, PKNOX1, ZNF687-AS1, RNU6-48P, LOC100422519, AL109811.4, TMEM147, HIST2H2AA4, ENSG00000258101, AL133481.1, LOC124906143, RN7SL687P, AC023790.2,
RN7SL444P, SLC12A5, LINC02613, POM121L13P, NUF2, ENSG00000257137, BZW1-AS1, GLIS2, STYX, RPS10P14, GORAB-AS1, ENSG00000257896, ENSG00000234636, ENSG00000225069, SNORD14E, CD209, PTS, ENSG00000253882, AC007879.3, NAA38, USP13, MAP2K4P1, ZDHHC5, AL591222.1, LINC02268,
PRR19, VPS18, SLC25A5-AS1, DACH2, CDCA8, ELN-AS1, GALNT2, CHKA, AL360270.3, PIH1D1, AC090527.3, FHIP1B, AC006116.9, TSPEAR-AS1, SPIN4, ENSG00000229992, SLC25A39, LINC02709, NSUN2, CLUL1, AL034374.1, COMMD9, CSF2RB, PPIAP68, MIR4312,
RPL26L1-AS1, ENSG00000225762, ENSG00000254309, PTRHD1, RNU4-44P, PLCXD1, RPL21P55, DERL3, RMST, LINC01353, LINC03062, LINC02016, SEC63, AL022318.1, AL157414.1, TRAJ37, SNX12, ZBTB11-AS1, GRM3, MLECP1, SAMD7, LOC101928188, CC2D2A, ACVR2B-AS1, AC026202.2,
PLXNC1, FBXO36, GUSBP2, THAP2, KCNF1, CEACAM7, HORMAD2-AS1, POU2F2, LOC100129434, PA2G4, ENSG00000229539, CALU, LDLRAD2, ENSG00000251061, HAVCR1, SCAT1, PCP4L1, OXA1L-DT, ENSG00000274934, LOC100287808, LRRC41, GAPDH, ENSG00000283263, CEBPB-AS1, RPL29,
CDC42BPB, SOX15, ZNF230, SDHAF2, SBSN, ENSG00000257953, ENSG00000251587, CAMK1G, MAP3K9, TLL1, AL592295.4, TMEM11, ARMC10, LINC01391, ENSG00000205682, SPAG6, SNRPB, PSMA8, FZD10, ILDR2, WNT5A, BCL2L1, RNU6-344P, SKIL, CREG1,
GCGR, FNBP1L, ENSG00000236439, SUCO, PAK1, AC093523.1, IDH3G, CXCR2, ACTE1P, SHROOM3, ATAD2, LINC01779, SLC25A35, RNA5SP18, RPL29P34, CNBD1, TNKS2-DT, SLC35E3, ITPA, ENSG00000214297, NECAP1, AARD, ABCB1, SORCS2, ENSG00000229017,
SVIP, SIRT5, ENSG00000279705, AL450345.1, PRPS1, ENSG00000238065, MIEF2, AC087164.1, NPM3, LOC100132857, AC079352.1, ENSG00000270980, MBD5, ENSG00000225807, OR4K16P, ZNF407-AS1, AC007349.2, PPP2R2A, FBXO39, RBMS2, EGILA, MYL11, ANKLE2, ENSG00000244358, MAIP1,
ENSG00000249423, DNAH3, FRAT1, TTLL5, AL365184.1, SNHG12, ENSG00000280304, IST1, PDS5A, GIT1, IL23R, ENSG00000280354, CR1, IDH1, RANBP6, AC004771.2, ADAMTSL4, ADAM23, PRDM8, RGS2, NPHP3-ACAD11, TRMT10A, LINC02983, PIAS3, SERPINA11,
ENSG00000224672, TRIM14, PALS2, MIIP, KRT18P6, FBXL9P, ENSG00000280417, ATOSB, RPTOR, AC107373.2, PARD3, ENSG00000227653, AL358072.1, FOXJ2, ENSG00000240132, LCDR, RNA5SP73, MIR3124, VNN3P, LINC01567, LOC105371712, ENSG00000272297, UBL4A, AP3D1, HAUS5-DT,
ARHGAP4, CD4, BRWD3, CDK14, ENSG00000281137, TNIK, POU3F2, OBSCN-AS1, LINC01124, RNA5SP45, ALK, ERCC8, CDNF, GATA3-AS1, LINC00365, ENSG00000237797, CCDC74BP1, ASPSCR1, DYRK3-AS1, ENSG00000224653, STPG2, KRTAP7-1, CDRT8, C2orf15, PDCL3
